GO term: N-acetyl-beta-D-glucosaminide beta-(1,3)-galactosyltransferase activity
Species: Canis lupus familiaris
Database: Gene Ontology annotations
Description: Catalysis of the reaction: an N-acetyl-beta-D-glucosaminyl derivative + UDP-alpha-D-galactose = a beta-D-galactosyl-(1->3)-N-acetyl-beta-D-glucosaminyl derivative + H+ + UDP.
Identifier: GO:0008499
Synonyms: UDP-Gal:beta-GlcNAc beta-1,3-galactosyltransferase activity; UDP-galactose beta-N-acetylglucosamine beta-1,3-galactosyltransferase activity; UDP-galactose:beta-N-acetylglucosamine beta-1,3-galactosyltransferase activity
Parent terms: is a UDP-galactosyltransferase activity; is a beta-1,3-galactosyltransferase activity
Aspect: molecular function
Evidence codes: IBA biological aspect of ancestor; IEA electronic annotation

Genes annotated directly (4):
- B3GALT5 (beta-1,3-galactosyltransferase 5): enables, IBA; IEA
- B3GALT4 (beta-1,3-galactosyltransferase 4): enables, IEA
- B3GALNT1 (beta-1,3-N-acetylgalactosaminyltransferase 1): enables, IBA; IEA
- B3GALT2 (beta-1,3-galactosyltransferase 2): enables, IBA; IEA
